HP_ABNORMALITY_OF_THE_MIDDLE_EAR_OSSICLES
Homo sapiens, MSigDB 2026.2.Hs, Human Phenotype Ontology

Abnormality of the middle ear ossicles. An abnormality of the middle-ear ossicles (three small bones called malleus, incus, and stapes) that are contained within the middle ear and serve to transmit sounds from the air to the fluid-filled labyrinth (cochlea). [https://orcid.org/0000-0002-0736-9199]

Exact source: HP:0004452

Members (24):
SETBP1, ABCC6, COL1A2, SIX1, FOXL1, EYA1, GDF6, PSMD12, BPTF, NOG, SIX5, SMARCA4, POLR1D, TFAP2A, ANKH, POU3F4, MAP3K7, STAG2, COL1A1, NOTCH3, FLT3LG, ENPP1, IL11RA, RAD21
